GOBP_POSITIVE_REGULATION_OF_GRANULOCYTE_DIFFERENTIATION
Mus musculus, MSigDB 2026.2.Mm, GO biological process

positive regulation of granulocyte differentiation

Exact source: GO:0030854

Members (11):
Tesc, Mir223, Il5, Trib1, Gfi1b, Ikzf1, Evi2b, Hcls1, Lef1, Runx1, Hax1
